Organism: Homo sapiens
Source: Enrichr library Rare Diseases AutoRIF Gene Lists
Set type: genes associated with a disease
Resource: https://amp.pharm.mssm.edu/geneshot/

Genes (37):
ABCB1 ADA AFP AGA BAD BCR BTNL2 CAD CD19 CD68 CHIA CRP DR1 FRY GATA2 HLA-A HLA-B HLA-DQB1 HLA-DRB1 INS ITCH LEPR LTA LYN MARS1
MEFV MPO NFKB1 NOD2 PIP POLE PSTPIP1 PTEN S100A12 TNF TNFAIP3 XIAP

Set: Erythema nodosum familial
